# liver carcinoma

Organism: Xenopus laevis
Source: Alliance of Genome Resources disease annotations
Further genes annotated only to more specific terms: 546
Evidence codes: IEA electronic annotation

A liver cancer that has material basis in epithelial cells.

Associated genes (5):
- nras.L (neuroblastoma RAS viral (v-ras) oncogene homolog L homeolog): marker via orthology, IEA based on NRAS (Hsa)
- pdcd10.L (programmed cell death 10 L homeolog): marker via orthology, IEA based on PDCD10 (Hsa)
- il10.L (interleukin 10 L homeolog): implicated via orthology, IEA based on IL10 (Hsa)
- pdcd10.S (programmed cell death 10 S homeolog): marker via orthology, IEA based on PDCD10 (Hsa)
- il10.S (interleukin 10 S homeolog): implicated via orthology, IEA based on IL10 (Hsa)

Identifier: DOID:686
Parent terms: is a carcinoma; is a liver cancer
Child terms with annotated genes: hepatocellular carcinoma (549)
